GO term: left-handed Z-DNA binding
Species: Macaca mulatta
Database: Gene Ontology annotations
Description: Binding to DNA in the Z form, i.e. a left-handed helix in which the phosphate backbone zigzags.
Identifier: GO:0003692
Parent terms: is a double-stranded DNA binding
Aspect: molecular function
Evidence codes: IBA biological aspect of ancestor

Genes annotated directly (1):
- ZBP1 (Z-DNA binding protein 1): enables, IBA
